# Cyanelle

Organism: Homo sapiens
Source: Enrichr library Jensen COMPARTMENTS
Set type: proteins located in a subcellular compartment
Resource: http://compartments.jensenlab.org/

Genes (33):
RPS5, MT-CYB, RPS14, DECR1, PRNA, BBOX1, RPS2, ATP5IF1, RPL14, SNRPB, RPL3, MRPL3, RPS10, CACNA1A, RPS3, FDXR, RPL8, FAAH, RPL35, 5S, RPL36, RPS17, RPL22, RPS19, RPL6,
SAMM50, EEF1A1, FUS, RPL5, ACLY, TMEM63C, RPS18, PIK3C2A
